# blastocyst growth (GO:0001832)

Organism: Mus musculus
Source: miEAA, GO Annotations indirect mature

microRNAs (35):
mmu-miR-1195, mmu-miR-1199-5p, mmu-miR-124-5p, mmu-miR-125a-3p, mmu-miR-136-5p, mmu-miR-139-5p, mmu-miR-181a-5p, mmu-miR-181b-5p, mmu-miR-181c-5p, mmu-miR-181d-5p, mmu-miR-1946a, mmu-miR-1946b, mmu-miR-24-3p, mmu-miR-290a-5p, mmu-miR-292a-5p, mmu-miR-298-5p, mmu-miR-3079-5p, mmu-miR-3082-5p, mmu-miR-3089-5p, mmu-miR-324-3p, mmu-miR-329-3p, mmu-miR-340-5p, mmu-miR-362-3p, mmu-miR-377-3p, mmu-miR-466f-3p,
mmu-miR-466i-3p, mmu-miR-470-5p, mmu-miR-5135, mmu-miR-543-3p, mmu-miR-546, mmu-miR-665-3p, mmu-miR-706, mmu-miR-709, mmu-miR-759, mmu-miR-804
